# JNK-IN-11

Organism: Homo sapiens
Source: KEA3, KinomeScan library
Content: kinases bound by a drug in KINOMEscan assays

Kinases bound (103):
- JAK3 (Janus kinase 3)
- MAPK8 (mitogen-activated protein kinase 8)
- FLT4 (fms related receptor tyrosine kinase 4)
- CDC42BPB (CDC42 binding protein kinase beta)
- KC1G2
- TXK (TXK tyrosine kinase)
- CSNK1A1L (casein kinase 1 alpha 1 like)
- RIPK2 (receptor interacting serine/threonine kinase 2)
- NTRK1 (neurotrophic receptor tyrosine kinase 1)
- MAP4K4 (mitogen-activated protein kinase kinase kinase kinase 4)
- CSNK1D (casein kinase 1 delta)
- RIOK2 (RIO kinase 2)
- EPHA8 (EPH receptor A8)
- STK10 (serine/threonine kinase 10)
- SIK1 (salt inducible kinase 1)
- KPCT
- SLK (STE20 like kinase)
- NLK (nemo like kinase)
- KPCD3
- STK16 (serine/threonine kinase 16)
- SRC (SRC proto-oncogene, non-receptor tyrosine kinase)
- FGR (FGR proto-oncogene, Src family tyrosine kinase)
- ACVR2B (activin A receptor type 2B)
- CSNK1G3 (casein kinase 1 gamma 3)
- CSNK1E (casein kinase 1 epsilon)
- MK11
- STK32A (serine/threonine kinase 32A)
- BLK (BLK proto-oncogene, Src family tyrosine kinase)
- ACVR1B (activin A receptor type 1B)
- MAP3K20 (mitogen-activated protein kinase kinase kinase 20)
- HCK (HCK proto-oncogene, Src family tyrosine kinase)
- TGFBR2 (transforming growth factor beta receptor 2)
- DDR1 (discoidin domain receptor tyrosine kinase 1)
- NTRK2 (neurotrophic receptor tyrosine kinase 2)
- CSF1R (colony stimulating factor 1 receptor)
- CDK11A (cyclin dependent kinase 11A)
- FRK (fyn related Src family tyrosine kinase)
- MAP3K7 (mitogen-activated protein kinase kinase kinase 7)
- KC1G1
- FGFR2 (fibroblast growth factor receptor 2)
- TAOK1 (TAO kinase 1)
- MST1 (macrophage stimulating 1)
- GAK (cyclin G associated kinase)
- MERTK (MER proto-oncogene, tyrosine kinase)
- TIE1 (tyrosine kinase with immunoglobulin like and EGF like domains 1)
- LCK (LCK proto-oncogene, Src family tyrosine kinase)
- AURKA (aurora kinase A)
- ACVR2A (activin A receptor type 2A)
- STK36 (serine/threonine kinase 36)
- ERBB4 (erb-b2 receptor tyrosine kinase 4)
- KPCD2
- EGFR (epidermal growth factor receptor)
- MP2K5
- KPCD1
- GSK3A (glycogen synthase kinase 3 alpha)
- CDC42BPA (CDC42 binding protein kinase alpha)
- EPHA6 (EPH receptor A6)
- ABL2 (ABL proto-oncogene 2, non-receptor tyrosine kinase)
- TGFBR1 (transforming growth factor beta receptor 1)
- MK09
- PGFRA
- FLT3 (fms related receptor tyrosine kinase 3)
- CSNK1A1 (casein kinase 1 alpha 1)
- VGFR1
- RPS6KA1 (ribosomal protein S6 kinase A1)
- DDR2 (discoidin domain receptor tyrosine kinase 2)
- GSK3B (glycogen synthase kinase 3 beta)
- SIK2 (salt inducible kinase 2)
- RPS6KA6 (ribosomal protein S6 kinase A6)
- COQ8B (coenzyme Q8B)
- PFCDPK1
- RPS6KA3 (ribosomal protein S6 kinase A3)
- RET (ret proto-oncogene)
- MAP4K5 (mitogen-activated protein kinase kinase kinase kinase 5)
- CDK11B (cyclin dependent kinase 11B)
- EPHB6 (EPH receptor B6)
- YES1 (YES proto-oncogene 1, Src family tyrosine kinase)
- MK14
- ERBB2 (erb-b2 receptor tyrosine kinase 2)
- CIT (citron rho-interacting serine/threonine kinase)
- VGFR2
- EPHA1 (EPH receptor A1)
- TNIK (TRAF2 and NCK interacting kinase)
- ABL1 (ABL proto-oncogene 1, non-receptor tyrosine kinase)
- BRAF (B-Raf proto-oncogene, serine/threonine kinase)
- EPHB4 (EPH receptor B4)
- CDC42BPG (CDC42 binding protein kinase gamma)
- TAOK3 (TAO kinase 3)
- MAP3K15 (mitogen-activated protein kinase kinase kinase 15)
- TAOK2 (TAO kinase 2)
- COQ8A (coenzyme Q8A)
- PGFRB
- BMPR1B (bone morphogenetic protein receptor type 1B)
- STK32B (serine/threonine kinase 32B)
- FYN (FYN proto-oncogene, Src family tyrosine kinase)
- IRAK1 (interleukin 1 receptor associated kinase 1)
- KIT (KIT proto-oncogene, receptor tyrosine kinase)
- ERBB3 (erb-b2 receptor tyrosine kinase 3)
- KPCI
- ACVR1 (activin A receptor type 1)
- ACVRL1 (activin A receptor like type 1)
- MINK1 (misshapen like kinase 1)
- MAPK10 (mitogen-activated protein kinase 10)
